# Exhausted T cell progenitor, Undefined

Organism: Homo sapiens
Source: CellMarker 2.0
Tissue: Undefined
Condition: normal

Marker genes (1):
- HNF1A (HNF1 homeobox A): reported as TCF1; review (PMID 33782027)

Papers: Memory T-Cell Heterogeneity and Terminology. Cold Spring Harbor perspectives in biology 2021 (PMID 33782027)
